Gene list: HP_KERATOGLOBUS
Species: Homo sapiens
Database: MSigDB 2026.2.Hs, Human Phenotype Ontology
Description: Keratoglobus. Limbus-to-limbus corneal thinning, often greatest in the periphery, with globular protrusion of the cornea. [PMID:19667340]
Exact source: HP:0001119

Members (5):
- EMILIN1 (elastin microfibril interfacer 1)
- PIEZO2 (piezo type mechanosensitive ion channel component 2)
- PRDM5 (PR/SET domain 5)
- SLC2A10 (solute carrier family 2 member 10)
- ZNF469 (zinc finger protein 469)
